Organism: Mus musculus
Source: MSigDB 2026.2.Mm, Mammalian Phenotype Ontology

Members (13):
Cachd1 Chrd Duox2 Gata3 Gli3 Hspg2 Igf1 Pax2 Pax8 Pou4f3 Rubie Thrb Tpo

Gene list: MP_ABNORMAL_INNER_EAR_DEVELOPMENT
atypical initial production, differentiation, migration or maturation of the labyrinth, including the semicircular canals, vestibule and cochlea
Exact source: MP:0011238
